positive regulation of fever generation
Rattus norvegicus, Gene Ontology annotations

Any process that activates or increases the frequency, rate, or extent of fever generation.

Identifier: GO:0031622
Synonyms: positive regulation of pyrexia; up regulation of fever; up-regulation of fever; upregulation of fever
Parent terms: is a positive regulation of acute inflammatory response; is a regulation of fever generation; is a positive regulation of heat generation
Regulates: positively regulates fever generation
Child terms with annotated genes: positive regulation of fever generation by positive regulation of prostaglandin secretion (2)
Aspect: biological process
Evidence codes: IDA direct assay; IEP expression pattern; IMP mutant phenotype; ISO sequence orthology

Genes annotated directly (8):
- Ccl5 (C-C motif chemokine ligand 5): involved in, IDA PMID:15066130
- Ccr5 (C-C motif chemokine receptor 5): involved in, IMP PMID:15066130
- Cnr1 (cannabinoid receptor 1): involved in, IMP PMID:19681872
- Il1b (interleukin 1 beta): involved in, ISO
- Pla2g4a (phospholipase A2 group 4A): involved in, IEP PMID:16933973
- Ptger3 (prostaglandin E receptor 3): involved in, ISO
- Ptgs2 (prostaglandin-endoperoxide synthase 2): involved in, IDA PMID:19940926; ISO
- Tnf (tumor necrosis factor): involved in, ISO

Further genes annotated to more specific terms (2):
Tnfrsf11a Tnfsf11
